# BIOCARTA_AMAN_PATHWAY

Organism: Homo sapiens
Source: MSigDB C2, Enrichment Map gene sets

Genes (13):
MAN2C1 ST8SIA4 MAN1A1 FUT9 B3GALT1 B3GALT2 ST3GAL4 FUT4 FUT5 FUT7 MAN1A2 MAN2A2 FUT6
